Organism: Mus musculus
Source: RegNetwork

Targets (178):
1700031F05Rik, 2310002L09Rik, 4933427D14Rik, Acad10, Acbd3, Akt3, Aldob, Api5, Arxes1, Axl, B3galt5, Birc6, Brca1, Brinp3, Btg1c, Cacna1g, Calcr, Caskin1, Casr, Cbx1, Ccdc122, Ccdc138, Ccdc27, Cenpe, Cep120,
Chst15, Clasp2, Clk1, Coq10a, Cpd, Cpeb2, Crebrf, Crk, Csnk1g1, Ctcf, Ctdnep1, Cxcl14, Cyp7b1, Dele1, Dhrs3, Dnajb4, Dnajc13, Dnajc22, Dnase2a, Efnb2, Eftud2, Eif2a, Eif4g2, Epop, Eppin,
Frmd4a, Gatad2a, Ggn, Gpatch1, Grm1, Grm3, Gtf2e2, Heatr6, Hif1a, Hipk3, Hmcn1, Hoxd1, Hpcal4, Hsd11b2, Hspb8, Ift43, Il1f10, Ilrun, Irgq, Itgav, Jade2, Kcnmb4, Kif4, Lhx9, Lin7a,
Lingo1, Lrp8, Lrrc4c, Maco1, Mad2l1, Mbd6, Mbtd1, Mdn1, Mier3, Mllt3, Mroh9, Mrpl3, Msi2, Mtss1, Mup1, Mup11, Mup2, Naa15, Naa35, Nckipsd, Necab3, Npas3, Nrp1, Ntrk2, Oca2,
Osbpl9, Pard6a, Pbx1, Pcbp1, Pcdha10, Pcdha11, Pcdha12, Pcdha9, Pcdhac1, Pcdhac2, Pfn2, Plet1, Plxna4, Ppp1r9a, Ppp2r5b, Ppp3ca, Prpf40b, Rab35, Ranbp17, Rbm5, Rbpj, Rell2, Reps2, Rhbdf2, Rpp30,
Rprd2, Rrbp1, Rspry1, Rybp, Samsn1, Sbno1, Septin7, Serp1, Serpina5, Setd7, Slco6c1, Slco6d1, Socs2, Spata16, Spop, Spp1, Ssxb1, Stmn2, Stxbp1, Synj2bp, Tecrl, Tex14, Tfpi, Tmem183a, Tmem38a,
Tmem50b, Tnc, Tnfaip8l3, Tomm5, Topors, Trp53, Trpm4, Tsga10, Tshz2, Tspan8, Tssc4, Ubr7, Uggt1, Ugp2, Upp2, Vamp1, Vcp, Wdr81, Wfdc12, Ythdf3, Zfp362, Zfp46, Zfp704, Zfp706, Zfp879,
Zfp90, Zfpm2, Zmat1

Regulator: mmu-miR-151-3p
